Gene set: SLC4A7
Species: Homo sapiens
Database: Enrichr library BioPlex 2017
Set type: proteins that physically interact with the named protein or belong to its complex
Resource: http://bioplex.hms.harvard.edu/

Genes (20):
ATP2B2, CHRM3, EGFL8, EPB42, FOXD4, GDE1, GPR156, IZUMO1, LGALS3, LGALS8, LGALS9, LGALS9C, MAS1, ODAPH, PDZK1, RASD2, SLC4A8, SNX21, TEX29, VSIG4
